# PMC10252649__F1

Organism: Homo sapiens
Source: Harmonizome dataset PFOCR Pathway Figure Associations 2024
Set type: pathway
Association: protein-pathway associations extracted from figures in published literature
Measurement: association by literature curation

mTOR Signaling Pathway in Bone Diseases Associated with Hyperglycemia (Pathway Figure Optical Character Recognition, )

Genes (9):
- RHEB (Ras homolog, mTORC1 binding)
- TSC2 (TSC complex subunit 2)
- ULK1 (unc-51 like autophagy activating kinase 1)
- TSC1 (TSC complex subunit 1)
- PDK1 (pyruvate dehydrogenase kinase 1)
- TFEB (transcription factor EB)
- FOXO1 (forkhead box O1)
- GRB10 (growth factor receptor bound protein 10)
- DEPTOR (DEP domain containing MTOR interacting protein)

Study: PMC10252649
Link: https://pfocr.wikipathways.org/figures/PMC10252649__F1.html
